Relations of Homo sapiens ACOT12 in curated interaction databases, through Pathway Commons

ACOT12 interacts with ACOT11 (IntAct/BioGRID) [PMID 28514442, 33961781]; ACOT7 (IntAct/BioGRID) [PMID 32296183]; DDX39A (BioGRID) [PMID 32393512]; ETV6 (BioGRID) [PMID 32296183]; FOXP1 (BioGRID) [PMID 32296183]; INPPL1 (IntAct/BioGRID) [PMID 28514442, 33961781]; MEOX1 (IntAct/BioGRID) [PMID 32296183]; MEOX2 (BioGRID) [PMID 32296183]; NAA10 (IntAct/BioGRID) [PMID 32296183]; NAA11 (IntAct/BioGRID) [PMID 32296183]; PAX5 (IntAct/BioGRID) [PMID 32296183]; PAX6 (IntAct/BioGRID) [PMID 32296183]; REL (IntAct/BioGRID) [PMID 32296183]; SPAG9 (IntAct/BioGRID) [PMID 28514442]; TLR5 (IntAct/BioGRID) [PMID 28514442]; ZBTB8A (IntAct/BioGRID) [PMID 28514442, 32296183, 33961781]; ZMYM6 (IntAct/BioGRID) [PMID 28514442, 33961781]; ZNF521 (BioGRID) [PMID 32296183].